Organism: Bos taurus
Source: Gene Ontology annotations
Aspect: molecular function
Evidence codes: IEA electronic annotation; ISS sequence or structural similarity

Genes annotated directly (2):
- SIRT1 (sirtuin 1): enables, IEA
- SIRT7 (sirtuin 7): enables, ISS; IEA

GO term: NAD-dependent protein-lysine depropionylase activity
Catalysis of the reaction:H2O + N(6)-propanoyl-L-lysyl-[protein] + NAD+ = 3''-O-propanoyl-ADP-D-ribose + L-lysyl-[protein] + nicotinamide.
Identifier: GO:0106231
Parent terms: is a NAD-dependent protein lysine deacylase activity
